# NEDD8 ligase activity

Organism: Macaca mulatta
Source: Gene Ontology annotations
Aspect: molecular function
Evidence codes: IEA electronic annotation

Catalysis of the transfer of NEDD8 to a substrate protein via the reaction X-NEDD8 + S = X + S-NEDD8, where X is either an E2 or E3 enzyme, the X-NEDD8 linkage is a thioester bond, and the S-NEDD8 linkage is an isopeptide bond between the C-terminal amino acid of NEDD8 and the epsilon-amino group of lysine residues in the substrate.

Genes annotated directly (3):
- RBX1 (ring-box 1): enables, IEA
- MDM2 (MDM2 proto-oncogene): enables, IEA
- RNF7 (ring finger protein 7): enables, IEA

Identifier: GO:0061663
Parent terms: is a NEDD8 transferase activity; is a ubiquitin-like protein ligase activity
